Gene-disease associations from all sources, text mining included, DisGeNET
Organism: Homo sapiens
Each line gives the genes, then the name.

UGT1A1 -> recurrent childhood brain stem glioma
MEN1, TP53 -> recurrent childhood ependymoma
MGMT -> recurrent childhood oligodendroglioma
BRAF -> recurrent childhood pilocytic astrocytoma
BRAF -> recurrent childhood pleomorphic xanthoastrocytoma
IL2, IL2RA, ISG20 -> recurrent cutaneous T-cell lymphoma
TP53 -> recurrent fallopian tube cancer
RET -> recurrent medullary thyroid cancer
SMUG1, CDC73 -> recurrent parathyroid cancer
EPAS1 -> recurrent pheochromocytoma
CHGB, SEMG1 -> refractory carcinoma of the testis
BCL6 -> refractory chronic myelocytic leukemia
SLC6A4 -> relief drinking
AGT, GJA5 -> renin-dependent hypertension
FGFR1, RAF1, SOS1 -> reproductive system disorder
CYP2E1, ST8SIA4, TUG1 -> respiratory system cancer
ALDH2, AFDN, PTPN11, DLGAP1, PRMT3 -> response to alcohol
EBF1, GPC5, ARHGAP44, LINC02540 -> response to antineoplastic agent
SVIL, SLC38A7, ECEL1P3 -> response to aromatase inhibitor
REST -> response to bleomycin
BCL9 -> response to cyclophosphamide
ALOX5AP -> response to epirubicin
CD36, DOCK4, AHCYL2, PPARGC1B -> response to fenofibrate
ABCC4 -> response to irinotecan
RASGRF2, SEC11A -> response to ketamine
ATM, NPAT, C11orf65 -> response to metformin
MGMT -> response to temozolomide
CNTF -> retinal neuropathy
EPHB2, MAPK1, TNFAIP6, TWSG1 -> rings tracheal
SLC6A4 -> ritualistic behavior (symptom)
CTNNB1 -> salivary gland squamous cell carcinoma
IGF1 -> sciatic nerve inflammation
PIK3CA, PIK3CB, PIK3CD, PIK3CG, SNAP25 -> sciatic nerve pain
MBL2 -> secondary immune deficiency
PRH1, TAS2R38, MGAM, PRR4, TAS2R14 -> sensory perception of bitter taste
GATA2 -> severe back pain
FLT4, PKD2L1 -> sexual deviance
SCN5A -> sick sinus
HPD, CCN6, AGO2, VSX1 -> skin irritant
POMC -> snake phobia
